# spermatogenic failure 43

Organism: Homo sapiens
Source: GenCC gene-disease validity submissions

Genes (1):
- SPEF2 (sperm flagellar and cilia associated 2): strong (autosomal recessive, Ambry Genetics); strong (autosomal recessive, Labcorp Genetics (formerly Invitae)) PMID:31048344 PMID:31151990; strong (autosomal recessive, PanelApp Australia) PMID:31048344 PMID:31151990

Identifier: MONDO:0032898
